# Alcoholic liver damage

Organism: Homo sapiens
Source: Enrichr library PheWeb 2019
Set type: genes mapped to variants associated with a trait
Resource: http://pheweb.sph.umich.edu/

Genes (14):
- APP (amyloid beta precursor protein)
- TNS3 (tensin 3)
- MAP1S (microtubule associated protein 1S)
- RAPGEF2 (Rap guanine nucleotide exchange factor 2)
- AC025283.2
- IL17RC (interleukin 17 receptor C)
- PPARGC1B (PPARG coactivator 1 beta)
- CHRM3 (cholinergic receptor muscarinic 3)
- GABPA (GA binding protein transcription factor subunit alpha)
- NAA60 (N-alpha-acetyltransferase 60, NatF catalytic subunit)
- TENM3 (teneurin transmembrane protein 3)
- PDE1C (phosphodiesterase 1C)
- SAMM50 (SAMM50 sorting and assembly machinery component)
- PNPLA3 (patatin like domain 3, 1-acylglycerol-3-phosphate O-acyltransferase)
